GO term: mitotic cytokinetic process
Species: Bos taurus
Database: Gene Ontology annotations
Description: Any cytokinetic process that is involved in mitotic cell cycle.
Identifier: GO:1902410
Parent terms: is a cytokinetic process; is a mitotic cell cycle process; part of mitotic cytokinesis
Child terms with annotated genes: midbody abscission (16); mitotic cleavage furrow formation (2)
Aspect: biological process
Evidence codes: IBA biological aspect of ancestor; IEA electronic annotation; ISS sequence or structural similarity

Genes annotated directly (2):
- CNTROB (centrobin, centriole duplication and spindle assembly protein): involved in, IBA; IEA
- KLHDC8B (kelch domain containing 8B): involved in, IBA; IEA; ISS

Further genes annotated to more specific terms (18):
KIF20A, VPS4B, CHMP1B, IST1, ZFYVE19, CHMP6, RHOA, MTMR4, CHMP3, CHMP4C, CEP55, CHMP4A, CHMP5, MITD1, PLK1, AURKB, VPS4A, MTMR3
